Gene list: PMC4099420-pone.0102331.s002.docx-0-Table S2 Differentially Expressed Genes Up-Regulated In Response To IFN-β A
Species: Homo sapiens
Database: Enrichr library Rummagene signatures
Study: PMC4099420
Set type: gene sets mined from supplementary tables of open-access papers
Resource: https://rummagene.com/

Labelled up (113):
- ADAR (adenosine deaminase RNA specific)
- AIM2 (absent in melanoma 2)
- APOL1 (apolipoprotein L1)
- APOL2 (apolipoprotein L2)
- APOL3 (apolipoprotein L3)
- APOL4 (apolipoprotein L4)
- ARHGEF3 (Rho guanine nucleotide exchange factor 3)
- CCL18 (C-C motif chemokine ligand 18)
- CCL3 (C-C motif chemokine ligand 3)
- CCL3L1 (C-C motif chemokine ligand 3 like 1)
- CCL3L3 (C-C motif chemokine ligand 3 like 3)
- CD38 (CD38 molecule)
- CHMP5 (charged multivesicular body protein 5)
- CMPK2 (cytidine/uridine monophosphate kinase 2)
- CXCL10 (C-X-C motif chemokine ligand 10)
- DDX60 (DExD/H-box helicase 60)
- DHX58 (DExH-box helicase 58)
- DOP1A (DOP1 leucine zipper like protein A)
- DTX3L (deltex E3 ubiquitin ligase 3L)
- DYNLT1 (dynein light chain Tctex-type 1)
- EHD4 (EH domain containing 4)
- EIF2AK2 (eukaryotic translation initiation factor 2 alpha kinase 2)
- ENDOD1 (endonuclease domain containing 1)
- ENPP2 (ectonucleotide pyrophosphatase/phosphodiesterase 2)
- EPSTI1 (epithelial stromal interaction 1)
- EXOSC9 (exosome component 9)
- FBXO6 (F-box protein 6)
- GBP1 (guanylate binding protein 1)
- GBP2 (guanylate binding protein 2)
- GBP3 (guanylate binding protein 3)
- GBP5 (guanylate binding protein 5)
- GCH1 (GTP cyclohydrolase 1)
- GMPR (guanosine monophosphate reductase)
- HAPLN3 (hyaluronan and proteoglycan link protein 3)
- HELZ2 (helicase with zinc finger 2)
- HERC6 (HECT and RLD domain containing E3 ubiquitin protein ligase family member 6)
- HESX1 (HESX homeobox 1)
- HSH2D (hematopoietic SH2 domain containing)
- IFI27 (interferon alpha inducible protein 27)
- IFI27L1 (interferon alpha inducible protein 27 like 1)
- IFI27L2 (interferon alpha inducible protein 27 like 2)
- IFI35 (interferon induced protein 35)
- IFI44 (interferon induced protein 44)
- IFI44L (interferon induced protein 44 like)
- IFIH1 (interferon induced with helicase C domain 1)
- IFIT1 (interferon induced protein with tetratricopeptide repeats 1)
- IFIT1B (interferon induced protein with tetratricopeptide repeats 1B)
- IFIT2 (interferon induced protein with tetratricopeptide repeats 2)
- IFIT3 (interferon induced protein with tetratricopeptide repeats 3)
- IFITM1 (interferon induced transmembrane protein 1)
- IFITM2 (interferon induced transmembrane protein 2)
- IFITM3 (interferon induced transmembrane protein 3)
- IGFBP4 (insulin like growth factor binding protein 4)
- INPP1 (inositol polyphosphate-1-phosphatase)
- IRF7 (interferon regulatory factor 7)
- ISG15 (ISG15 ubiquitin like modifier)
- ISG20 (interferon stimulated exonuclease gene 20)
- KCTD14 (potassium channel tetramerization domain containing 14)
- LAG3 (lymphocyte activating 3)
- LAMP3 (lysosome associated membrane protein 3)
- MNDA (myeloid cell nuclear differentiation antigen)
- MX1 (MX dynamin like GTPase 1)
- MX2 (MX dynamin like GTPase 2)
- MYD88 (MYD88 innate immune signal transduction adaptor)
- NEXN (nexilin F-actin binding protein)
- NT5C3A (5'-nucleotidase, cytosolic IIIA)
- NUB1 (negative regulator of ubiquitin like proteins 1)
- OAS1 (2'-5'-oligoadenylate synthetase 1)
- OAS2 (2'-5'-oligoadenylate synthetase 2)
- OAS3 (2'-5'-oligoadenylate synthetase 3)
- OASL (2'-5'-oligoadenylate synthetase like)
- PARP10 (poly(ADP-ribose) polymerase family member 10)
- PARP12 (poly(ADP-ribose) polymerase family member 12)
- PARP14 (poly(ADP-ribose) polymerase family member 14)
- PARP9 (poly(ADP-ribose) polymerase family member 9)
- PDGFRL (platelet derived growth factor receptor like)
- PI4K2B (phosphatidylinositol 4-kinase type 2 beta)
- PLSCR1 (phospholipid scramblase 1)
- PPM1K (protein phosphatase, Mg2+/Mn2+ dependent 1K)
- PRKAG2 (protein kinase AMP-activated non-catalytic subunit gamma 2)
- PYHIN1 (pyrin and HIN domain family member 1)
- RIGI (RNA sensor RIG-I)
- RNF213 (ring finger protein 213)
- RSAD2 (radical S-adenosyl methionine domain containing 2)
- RTP4 (receptor transporter protein 4)
- SAMD9L (sterile alpha motif domain containing 9 like)
- SIGLEC14 (sialic acid binding Ig like lectin 14)
- SIGLEC5 (sialic acid binding Ig like lectin 5)
- SLFN5 (schlafen family member 5)
- SP100 (SP100 nuclear body protein)
- SP110 (SP110 nuclear body protein)
- STAP1 (signal transducing adaptor family member 1)
- STAT1 (signal transducer and activator of transcription 1)
- STAT2 (signal transducer and activator of transcription 2)
- TAP1 (transporter 1, ATP binding cassette subfamily B member)
- TDRD7 (tudor domain containing 7)
- TLR7 (toll like receptor 7)
- TNFSF10 (TNF superfamily member 10)
- TNFSF13B (TNF superfamily member 13b)
- TRANK1 (tetratricopeptide repeat and ankyrin repeat containing 1)
- TRIM21 (tripartite motif containing 21)
- TRIM25 (tripartite motif containing 25)
- UBA7 (ubiquitin like modifier activating enzyme 7)
- UBE2L6 (ubiquitin conjugating enzyme E2 L6)
- UNC93B1 (unc-93B1 regulator of TLR signaling)
- USP18 (ubiquitin specific peptidase 18)
- USP41P (ubiquitin specific peptidase 41, pseudogene)
- WARS1 (tryptophanyl-tRNA synthetase 1)
- WDFY1 (WD repeat and FYVE domain containing 1)
- XAF1 (XIAP associated factor 1)
- XRN1 (5'-3' exoribonuclease 1)
- ZBP1 (Z-DNA binding protein 1)
- ZNFX1 (zinc finger NFX1-type containing 1)
